Set: C20orf20
Species: Homo sapiens
Database: Enrichr library BioPlex 2017
Set type: proteins that physically interact with the named protein or belong to its complex
Resource: http://bioplex.hms.harvard.edu/

Genes (25):
CEP250, MYCL, RUVBL2, BRD8, KAT5, DMAP1, MBTD1, YEATS4, MORF4L1, EP400P1, VPS72, EPC2, KCTD21, EPC1, TRRAP, FOXR2, EP400, MEAF6, KPNA4, UBR7, H2BC1, RUVBL1, FOXR1, MORF4L2, ING3
